# ZBTB16 (zinc finger and BTB domain containing 16)

Organism: Homo sapiens
Source: TFLink, small- and large-scale evidence

Targets (3664):
AAK1, AARS2, AASDH, ABAT, ABCA13, ABCA9, ABCB10, ABCB4, ABCC1, ABCC11, ABCD3, ABCG1, ABHD13, ABHD18, ABI1, ABI3, ABRACL, ABT1, ACACA, ACAD10, ACAD11, ACADM, ACADSB, ACAP2, ACBD3,
ACCS, ACO2, ACOT13, ACOT7, ACOT8, ACOX3, ACP1, ACP3, ACRBP, ACSF3, ACSL3, ACSL5, ACSM3, ACTB, ACTL6A, ACTR6, ACVR2A, ADAM15, ADAM28, ADAMTS10, ADAP1, ADAT1, ADAT2, ADAT3, ADCY4,
ADCY6, ADCY7, ADD1, ADD3, ADGRA2, ADGRG5, ADNP, ADNP2, ADORA3, ADPGK, ADSS2, AFF3, AGA, AGAP1, AGBL3, AGBL5, AGL, AGO2, AGPAT1, AHCTF1, AHCY, AHI1, AHNAK, AHSA1, AIDA,
AIF1, AIG1, AIRIM, AK2, AK4, AKAP1, AKAP11, AKAP13, AKAP17A, AKAP8L, AKNA, AKR1E2, ALAD, ALDH16A1, ALDH1A2, ALDH3B1, ALDH3B2, ALDH8A1, ALDOA, ALG1L2, ALG3, ALG5, ALKBH2, ALKBH7, ALMS1,
ALOX5AP, ALOXE3, ALS2, ALYREF, AMD1, AMPD2, AMPD3, AMPH, AMY2B, ANAPC11, ANAPC13, ANAPC2, ANAPC4, ANAPC5, ANG, ANGEL1, ANGPT1, ANGPTL5, ANK1, ANK2, ANKFY1, ANKHD1, ANKHD1-EIF4EBP3, ANKLE2, ANKRD11,
ANKRD13C, ANKRD13C-DT, ANKRD13D, ANKRD16, ANKRD17, ANKRD22, ANKRD24, ANKRD26, ANKRD28, ANKRD40, ANKRD42, ANKRD44, ANKRD46, ANKRD49, ANKRD54, ANKS1A, ANKS6, ANO10, ANO4, ANO8, ANP32A, ANP32E, ANPEP, ANTXR1, ANTXR2,
ANXA2R, ANXA4, AOAH, AP1G1, AP3M2, AP4E1, AP5M1, AP5Z1, APBA3, APBB1IP, APH1A, APH1B, API5, APLF, APLP2, APOBR, APOL3, APOLD1, APPL2, APTX, AQR, ARAP1, AREL1, ARF3, ARHGAP1,
ARHGAP15, ARHGAP19, ARHGAP21, ARHGAP24, ARHGAP25, ARHGAP27, ARHGAP30, ARHGAP32, ARHGAP39, ARHGAP4, ARHGAP45, ARHGDIB, ARHGEF1, ARHGEF17, ARHGEF2, ARHGEF7, ARID1A, ARID1B, ARID2, ARID4A, ARID4B, ARID5A, ARIH2, ARL11, ARL17A,
ARL2BP, ARL5C, ARL6IP5, ARL6IP6, ARL8B, ARMC1, ARMC2, ARMC3, ARMC5, ARMC8, ARMC9, ARMH1, ARMH4, ARPC2, ARPC4, ARPC4-TTLL3, ARPC5, ARPC5L, ARPP21, ARRB1, ARRB2, ARRDC3, ARRDC4, ARSA, ARSG,
ARVCF, ASAP1, ASB1, ASB15, ASB7, ASCC3, ASDURF, ASH1L, ASH2L, ASNSD1, ASPH, ASXL1, ASXL2, ATAD1, ATAD2, ATAD2B, ATAD3A, ATAD3B, ATAT1, ATF2, ATF4, ATF5, ATF6, ATF7, ATF7-NPFF,
ATG16L1, ATG16L2, ATG2A, ATG3, ATG4B, ATG7, ATP11A, ATP13A3, ATP13A4, ATP1B1, ATP2B4, ATP2C1, ATP5F1B, ATP5F1C, ATP5MC1, ATP5MC3, ATP5ME, ATP5MK, ATP5PB, ATP6V0D1, ATP6V1C1, ATP6V1H, ATP8B4, ATP9B, ATPAF1,
ATPSCKMT, ATR, ATRAID, ATXN2, ATXN7, AUP1, AURKA, AURKAIP1, AUTS2, AVIL, AZIN2, B2M, B3GNT4, B3GNT8, B4GALT1, B4GAT1, B9D2, BAALC, BABAM1, BACH2, BAG1, BAG5, BAHCC1, BANF1, BANK1,
BANP, BAP1, BATF, BATF3, BAZ1B, BAZ2A, BBIP1, BBS4, BBS5, BBX, BCAR3, BCAS3, BCKDHA, BCKDK, BCL2, BCL3, BCL6, BCL9, BCLAF1, BCO2, BCS1L, BDH1, BDNF, BDP1, BEGAIN,
BEST1, BID, BIN2, BIRC2, BIRC3, BIRC6, BKGD, BLM, BLTP1, BLZF1, BMAL1, BMI1, BMP1, BOLA1, BPHL, BPI, BPNT2, BRAP, BRCA1, BRCA2, BRD2, BRF2, BRMS1, BROX, BRPF1,
BRPF3, BRWD1, BRWD3, BSG, BST2, BTBD10, BTBD19, BTBD2, BTBD3, BTRC, BUB1B, BYSL, BZW1, C11orf21, C11orf71, C12orf76, C15orf40, C16orf46, C16orf54, C17orf75, C18orf32, C18orf54, C19orf25, C19orf38, C19orf48P,
C1D, C1GALT1, C1orf141, C1orf162, C1orf185, C1orf216, C1orf74, C1QB, C1RL, C22orf46P, C2CD2, C2orf69, C2orf76, C2orf81, C3AR1, C3orf86P, C5AR1, C5AR2, C5orf15, C5orf24, C6orf120, C6orf89, C7orf33, C8orf44, CAAP1,
CAB39, CAB39L, CABIN1, CABLES1, CACNA1H, CACNA2D1, CACNA2D4, CACTIN, CACUL1, CACYBP, CADM1, CADPS, CALCOCO2, CALCR, CALCRL, CALM1, CALM2, CALM3, CALML4, CALR, CAMK2D, CAMK4, CAMKMT, CAMTA1, CAND1,
CAPG, CAPN7, CAPZA1, CARHSP1, CARMIL1, CARS2, CASK, CASP12, CASP5, CASP8, CASP9, CATSPERG, CBFA2T3, CBLL1, CBX5, CC2D2A, CCAR1, CCAR2, CCDC107, CCDC122, CCDC13, CCDC14, CCDC146, CCDC163, CCDC174,
CCDC186, CCDC191, CCDC25, CCDC3, CCDC43, CCDC60, CCDC61, CCDC71, CCDC77, CCDC86, CCDC88A, CCDC88B, CCDC9, CCDC90B, CCHCR1, CCM2, CCNA2, CCNB2, CCNC, CCND2, CCND3, CCNE2, CCNG2, CCNJ, CCNK,
CCNL1, CCNT1, CCP110, CCPG1, CCR4, CCSAP, CCT4, CCT5, CCT7, CCT8, CD164, CD1C, CD2, CD200R1, CD22, CD226, CD244, CD2AP, CD300LF, CD34, CD44, CD47, CD48, CD52, CD53,
CD55, CD6, CD63, CD69, CD72, CD80, CD81, CD84, CD86, CD93, CD96, CDC14A, CDC14B, CDC16, CDC20, CDC25B, CDC26, CDC27, CDC42SE1, CDC42SE2, CDC5L, CDC6, CDC73, CDCA3, CDCA8,
CDH1, CDH26, CDHR3, CDIN1, CDIP1, CDK1, CDK11A, CDK11B, CDK12, CDK17, CDK18, CDK19, CDK2AP1, CDK2AP2, CDK6, CDKL1, CDKN2C, CDPF1, CDYL, CEACAM21, CEBPA, CEBPE, CEBPG, CELF1, CELF3,
CENPA, CENPB, CENPF, CENPS, CENPS-CORT, CENPT, CENPW, CEP112, CEP120, CEP128, CEP135, CEP152, CEP162, CEP350, CEP57, CEP57L1, CEP76, CEP85L, CEP89, CEP95, CERK, CERS5, CFAP161, CFAP206, CFAP20DC,
CFAP36, CFAP418, CFAP44, CFAP45, CFAP57, CFAP65, CFAP68, CFAP70, CFAP96, CFAP97D1, CFB, CFLAR, CHAF1A, CHCHD10, CHCHD2, CHCHD5, CHCHD6, CHCT1, CHD2, CHD4, CHD6, CHD8, CHD9, CHEK2, CHERP,
CHFR, CHI3L1, CHMP1A, CHMP3, CHMP5, CHRM3, CHRNA10, CHRNA3, CHST2, CHST7, CHUK, CHURC1, CHURC1-FNTB, CIAPIN1, CIC, CIITA, CIMAP1C, CIP2A, CIRBP, CITED2, CKB, CLASP1, CLCN3, CLEC12A, CLEC4A,
CLEC4D, CLECL1, CLIC1, CLIP1, CLIP4, CLK3, CLMP, CLN3, CLN5, CLOCK, CLP1, CLPTM1, CLPTM1L, CLSTN3, CLTC, CLU, CMC1, CMC2, CMSS1, CMTM3, CMTR1, CNBD2, CNEP1R1, CNGA1, CNIH1,
CNOT1, CNOT11, CNOT12, CNOT2, CNOT3, CNOT8, CNP, CNPY2, CNR2, CNTRL, COA1, COA5, COA6, COA8, COASY, COBLL1, COG1, COG2, COG3, COG8, COL1A2, COL6A3, COMMD1, COMMD4, COMMD5,
COPB2, COPE, COPS2, COPS4, COPS7A, COPS7B, COQ4, COQ5, COQ6, COQ7, COQ9, CORO1A, CORO7, COX11, COX16, COX20, COX4I1, COX7A2L, COX7B, COXFA4, CPA3, CPA6, CPS1, CPSF1, CPT1A,
CPT2, CPXM1, CRABP1, CRACD, CRADD, CRBN, CREB1, CREBZF, CREM, CRKL, CRLF3, CRTC1, CRYL1, CRYZL1, CSDE1, CSF1R, CSF3R, CSGALNACT2, CSK, CSMD1, CSMD2, CSNK1G2, CSNK2A1, CSNK2B, CSRNP3,
CSRP1, CST7, CSTF1, CSTF2T, CSTPP1, CTBP1, CTCF, CTDSP1, CTR9, CTSA, CTSB, CTSC, CTSD, CTSH, CTSZ, CTTNBP2, CTU1, CUEDC1, CUL3, CUL5, CUL9, CUTA, CWC25, CXCL11, CXCR4,
CXCR5, CXCR6, CXorf38, CYB561, CYB561A3, CYB561D1, CYB5D1, CYB5R1, CYBA, CYBC1, CYC1, CYP1B1, CYP26A1, CYP2E1, CYP4B1, CYRIB, CYSRT1, CYTH4, DAB2IP, DACT1, DAD1, DAGLB, DARS1, DAZAP1, DBI,
DBNDD1, DBR1, DCAF13, DCAF16, DCAF6, DCAKD, DCK, DCLRE1A, DCP1B, DCPS, DCTN2, DCTN4, DCUN1D4, DDA1, DDB1, DDB2, DDHD2, DDX1, DDX10, DDX18, DDX19A, DDX23, DDX41, DDX49, DDX5,
DDX51, DDX55, DEAF1, DECR1, DEDD2, DEFA4, DEFB121, DENND10, DENND1B, DENND3, DENND4B, DENND5A, DENR, DEPTOR, DERL1, DET1, DFFA, DGAT1, DGKA, DGKD, DGKG, DGKH, DGKZ, DGUOK, DHDDS,
DHFR2, DHRS1, DHRS11, DHRS13, DHRS3, DHRS4L2, DHRS7, DHRSX, DHTKD1, DHX16, DHX37, DHX38, DICER1, DIDO1, DIP2A, DIP2B, DIP2C, DIPK2A, DIS3, DIS3L, DISP2, DISP3, DKK3, DLG1, DLGAP5,
DLL1, DLX4, DMAC2L, DMWD, DMXL1, DMXL2, DNAAF1, DNAAF10, DNAAF3, DNAH14, DNAH6, DNAH7, DNAJA1, DNAJA3, DNAJB1, DNAJB12, DNAJB2, DNAJB4, DNAJB6, DNAJC11, DNAJC12, DNAJC16, DNAJC19, DNAJC25, DNAJC25-GNG10,
DNAJC27, DNAJC7, DNASE1, DNM1, DNM2, DNM3, DNMT3A, DNTTIP2, DOCK10, DOCK7, DOCK8, DOK2, DOLPP1, DPCD, DPF1, DPF3, DPH3, DPM1, DPP10, DPP8, DPP9, DPY19L4, DPYS, DRAM2, DRC3,
DRC4, DRC8, DRD2, DRG1, DSCAML1, DSCC1, DSE, DTL, DUSP22, DUSP3, DUSP6, DXO, DYM, DYNC2H1, DYNC2LI1, DYNLT5, DYRK1A, DYRK4, DZANK1, DZIP3, E2F3, E2F8, EARS2, EBNA1BP2, EBP,
ECD, ECE2, ECH1, EDRF1, EEF1A1, EEF1AKMT4, EEF1AKMT4-ECE2, EEF1D, EEF1G, EFCAB12, EFCAB14, EFCAB6, EFHB, EFHC1, EFNA5, EFNB2, EGF, EGLN1, EGLN2, EGR1, EGR2, EGR4, EHD1, EHMT1, EIF1AD,
EIF2AK2, EIF2AK3, EIF2B2, EIF2D, EIF3D, EIF3F, EIF3G, EIF3H, EIF3J, EIF3K, EIF4A1, EIF4A2, EIF4A3, EIF4E2, EIF4ENIF1, EIF4H, EIF5, EIF5B, ELF1, ELK3, ELL3, ELMO3, ELN, ELOA, ELOB,
EMC4, EMC8, EMD, EME2, EMP3, ENKUR, ENO4, ENPP5, EP400, EPB41L2, EPB41L3, EPG5, EPHA6, EPHX3, EPN1, EPRS1, ERBB2, ERCC3, ERCC5, ERCC6L2, ERF, ERGIC2, ERGIC3, ERH, ERICH6,
ERLIN1, ERLIN2, ERLN, ERMP1, ERV3-1, ERVK3-1, ESCO1, ESCO2, ESD, ESPN, ESR1, ESRP2, ESRRA, ESS2, ESYT1, ESYT2, ETF1, ETFA, ETNK1, ETNPPL, ETV1, ETV5, ETV6, EVI2A, EVI2B,
EVI5L, EVL, EVPL, EVPLL, EXO5, EXOC3, EXOC5, EXOC8, EXOSC10, EXOSC3, EXOSC4, EXOSC8, EXOSC9, EXT1, EYA4, F11R, F2RL3, FAAP24, FADD, FAF1, FAHD2A, FAIM, FAM107B, FAM110A, FAM110B,
FAM111A, FAM117A, FAM120B, FAM124B, FAM135A, FAM149B1, FAM168A, FAM168B, FAM174A, FAM185A, FAM186B, FAM204A, FAM20A, FAM20B, FAM216A, FAM228B, FAM229B, FAM50B, FAM76A, FAM76B, FAM91A1, FANCA, FANCC, FANCD2, FARP2,
FAS, FASTKD2, FASTKD4, FBH1, FBN1, FBRSL1, FBXL19, FBXL5, FBXL9P, FBXO11, FBXO24, FBXO33, FBXO42, FBXO45, FBXO46, FBXO48, FBXO5, FBXW2, FBXW7, FCF1, FCGR1BP, FCGRT, FCHO1, FCRL5, FDPS,
FEM1A, FERMT3, FEV, FEZ2, FFAR3, FGF9, FGFBP3, FGFR1, FGFR1OP2, FGFRL1, FGR, FHIP2B, FHL3, FIG4, FKBP15, FKBP1A, FKBP2, FKBP5, FKBP9, FKSG49, FLAD1, FLCN, FLI1, FLOT1, FLYWCH1,
FMC1, FMNL1, FNDC3A, FNTA, FOCAD, FOLH1, FOSL2, FOXA1, FOXJ1, FOXN2, FOXN3, FOXP1, FOXP4, FOXR1, FOXRED1, FPGS, FRAT1, FRMD3, FRMD4B, FRYL, FSIP1, FST, FTO, FUBP1, FUNDC1,
FUT6, FXN, FXYD2, FYB1, FYN, FZD1, FZD6, GAA, GABPB2, GAD1, GALK2, GALNT3, GAMT, GAN, GAPT, GARNL3, GARS1, GART, GAS7, GATA6, GATAD2A, GATC, GBA1, GBE1, GCA,
GCSAML, GDAP1, GDF15, GDI2, GET3, GET4, GFI1, GFM1, GGA1, GGA3, GGH, GGNBP2, GGPS1, GGT1, GHRL, GID8, GINS3, GINS4, GIPC2, GJB7, GLCE, GLI4, GLOD4, GLRX3, GLRX5,
GLYATL2, GMCL1, GMFG, GMPPA, GMPR2, GNAS, GNB1, GNB1L, GNB5, GNG4, GNG5, GNGT2, GNPTG, GOLGA2, GOLGA8B, GOLGB1, GOLM2, GOLPH3, GOLPH3L, GORASP2, GOT2, GP9, GPA33, GPALPP1, GPAM,
GPANK1, GPAT4, GPATCH11, GPATCH3, GPBP1, GPN3, GPR107, GPR108, GPR132, GPR137B, GPR21, GPR4, GPSM1, GPSM3, GPX1, GRAMD1A, GRAMD1B, GRAMD1C, GRAMD4, GRAP2, GRB2, GRINA, GRK2, GRK4, GRK6,
GRWD1, GSAP, GSDMD, GSK3A, GSK3B, GSN, GSTA4, GSTCD, GSTM2, GSTO1, GTF2A2, GTF2F2, GTF3C3, GTF3C6, GTPBP2, GTPBP3, GUSB, GVQW3, GYG1, H1-3, H2AZ1, H2AZ2, H2BC12, H2BC17, H2BC18,
H2BC21, H3-3A, H4C1, H6PD, HAPSTR1, HASPIN, HAT1, HAUS3, HAUS4, HAUS5, HAVCR2, HBEGF, HBP1, HCST, HDAC2, HDAC3, HDAC6, HDAC7, HDGF, HDGFL2, HEBP2, HECTD1, HECW2, HELB, HELQ,
HELZ, HEMGN, HEMK2, HENMT1, HERC1, HERC3, HERC4, HERC6, HERPUD2, HESX1, HEY1, HGH1, HHEX, HHIP, HHIPL2, HIBCH, HID1, HIF1A, HIF1AN, HIGD1B, HIGD2B, HINT2, HINT3, HIP1, HIRA,
HIVEP1, HJV, HK1, HLA-DPB1, HMBOX1, HMGA1, HMGA2, HMGB1, HMGCL, HMGCR, HMGCS1, HMGN3, HMOX2, HNRNPA1, HNRNPA3, HNRNPC, HNRNPF, HNRNPH3, HNRNPK, HNRNPL, HNRNPM, HOATZ, HOMER1, HOMER2, HOOK2,
HPN, HPS6, HSBP1, HSCB, HSD11B1, HSD17B12, HSDL1, HSP90B1, HSPA13, HSPA1A, HSPA1B, HSPA4, HSPA8, HSPB6, HSPB9, HSPBP1, HSPD1, HSPE1, HSPE1-MOB4, HSPH1, HTR3A, HTR3B, HTRA2, HUS1, HVCN1,
HYCC2, HYLS1, HYOU1, IARS1, IARS2, ICA1L, ICAM1, ICAM2, ICAM3, ICE1, ICMT, ID2, ID3, IDH1, IDH2, IDH3B, IFI16, IFI44L, IFIH1, IFITM1, IFITM2, IFNA2, IFRD1, IFT122, IFT27,
IFT46, IFT56, IFT74, IFT80, IGF1, IGF1R, IGFBP7, IGHV3-15, IGHV3-72, IGKV2-30, IGLL1, IGSF23, IGSF9B, IKBKE, IKZF1, IKZF5, IL16, IL17RE, IL18RAP, IL1RN, IL23A, IL2RG, IL3RA, IL4I1, IL6R,
ILDR2, ILF2, IMMP1L, IMP3, IMPA1, IMPACT, IMPDH2, INKA2, INO80C, INPP1, INPP4A, INPP5D, INPP5F, INSIG1, INSR, INTS12, INTS13, INTS14, INTS4, INTS5, INTS7, INTS8, INTS9, IPO11, IPO4,
IPPK, IQCH, IQCJ, IQCJ-SCHIP1, IQGAP2, IQSEC1, IQSEC3, IRAG2, IREB2, IRF8, IRGQ, IST1, ITFG2, ITGA2B, ITGA4, ITGAE, ITGAL, ITGAM, ITGB2, ITGB5, ITM2A, ITPK1, ITPKB, ITPR1, ITPRIP,
JADE2, JAK3, JARID2, JCHAIN, JDP2, JMJD1C, JMJD4, JMJD6, JOSD2, JRK, JUNB, JUP, KANK2, KANSL1, KANSL3, KAT2A, KAT6A, KATNB1, KAZALD1, KBTBD2, KBTBD4, KBTBD6, KBTBD7, KCMF1, KCNAB1,
KCNAB2, KCNIP1, KCNJ5-AS1, KCNK15, KCNK17, KCNN4, KCNT2, KCTD2, KCTD20, KCTD5, KCTD9, KDELR2, KDM1A, KDM2A, KDM2B, KDM3A, KDM4C, KDM5B, KDM8, KDSR, KHDC1, KHDRBS1, KHNYN, KHSRP, KIAA0319L,
KIAA0930, KIAA1191, KIDINS220, KIF1A, KIF20B, KIF21A, KIF2A, KIF3C, KIFBP, KIN, KLC4, KLF13, KLF16, KLHDC4, KLHL20, KLHL27, KLHL28, KLHL6, KLRG1, KMT2A, KMT5C, KNL1, KPNA2, KPNB1, KRI1,
KRT13, KRTAP2-2, L2HGDH, LACC1, LAIR1, LAMP1, LAMTOR1, LANCL1, LARP7, LAT, LATS1, LAX1, LBHD1, LBR, LCE3A, LCP1, LDHB, LDLRAD4, LDLRAP1, LEF1, LENG1, LETM2, LFNG, LGALS12, LGALS2,
LGALS7, LHFPL6, LHPP, LHX6, LIG4, LILRA1, LILRA2, LIMA1, LIMD1, LIMD2, LIMS1, LIMS2, LIN37, LIN7B, LIN7C, LINC02694, LINS1, LIPT1, LIPT2, LITAF, LLGL2, LMF1, LMNA, LMO2, LMO7,
LONRF1, LONRF3, LOX, LPCAT1, LPCAT4, LPIN2, LPXN, LRCH4, LRFN4, LRP10, LRP3, LRRC1, LRRC23, LRRC27, LRRC28, LRRC32, LRRC37A3, LRRC37B, LRRC40, LRRC43, LRRC46, LRRC47, LRRC49, LRRC59, LRRC7,
LRRC70, LRRC74B, LRRC75B, LRRC8D, LRRIQ3, LRSAM1, LRTOMT, LSM14A, LSM7, LSM8, LSP1, LSR, LST1, LTA4H, LTAP1, LTB4R, LTBP1, LTBP3, LTC4S, LTV1, LUC7L, LUC7L2, LURAP1L, LXN, LY9,
LY96, LYL1, LYN, LYNX1, LYPLA1, LYRM7, LYSMD1, LYST, LZIC, LZTFL1, M1AP, M6PR, MACF1, MACO1, MAD1L1, MADCAM1, MADD, MAF1, MAFA, MAFG, MAGI2, MAK16, MAL2, MALT1, MAML3,
MAN1C1, MAN2A2, MAP1LC3B2, MAP2K1, MAP2K2, MAP2K3, MAP3K14, MAP3K19, MAP3K3, MAP3K7, MAP3K8, MAP4K1, MAP4K2, MAP7, MAP9, MAPK10, MAPK12, MAPK14, MAPK8, MAPKAPK5, MAPKBP1, MAPRE2, MARCHF2, MARCHF7, MASP2,
MAST4, MASTL, MATR3, MAU2, MAZ, MBD4, MBD5, MBNL1, MBNL2, MBOAT7, MBP, MBTPS1, MCAT, MCCC2, MCF2L, MCF2L2, MCIDAS, MCL1, MCM3AP, MCM4, MCM5, MCTP1, MDC1, MDFIC, MDGA1,
MDH1, MDH1B, MDH2, MDM4, ME2, MECP2, MED1, MED12L, MED13, MED14, MED15, MED16, MED18, MED20, MED22, MED24, MED26, MED27, MED4, MED6, MEF2A, MEF2C, MEGF8, MEMO1, METTL16,
METTL17, METTL21A, METTL23, METTL3, METTL9, MFAP1, MFAP3L, MFF, MFN2, MFNG, MFSD1, MFSD8, MGAT1, MGAT3, MGME1, MGRN1, MIA2, MIA3, MIB1, MICAL1, MICAL2, MICOS10, MICOS10-NBL1, MICU2, MIDN,
MIF, MIGA2, MILR1, MINDY4, MIPEP, MKKS, MLC1, MLF1, MLKL, MLLT10, MLLT3, MLXIP, MMACHC, MMP11, MMRN1, MMS22L, MOB1A, MOB1B, MOB3A, MOCS3, MOK, MON1B, MORF4L1, MORN5, MPC2,
MPG, MPIG6B, MPND, MPO, MPPE1, MPV17L2, MRE11, MRM3, MRO, MRPL10, MRPL12, MRPL13, MRPL18, MRPL24, MRPL27, MRPL3, MRPL34, MRPL4, MRPL40, MRPL44, MRPL51, MRPL54, MRPL57, MRPL58, MRPL9,
MRPS10, MRPS14, MRPS15, MRPS16, MRPS18B, MRPS18C, MRPS2, MRPS21, MRPS28, MRPS31, MRPS34, MRPS7, MRS2, MRTFA, MRTFB, MS4A14, MS4A4A, MS4A7, MSANTD3, MSANTD4, MSH2, MSI2, MSL1, MSL2, MSRA,
MSRB1, MT-ND3, MT-ND4, MT-ND4L, MT2A, MTBP, MTDH, MTERF4, MTFR1L, MTHFD1, MTHFD2L, MTHFR, MTHFS, MTIF3, MTMR12, MTMR7, MTOR, MTPN, MTRF1L, MTSS1, MTUS2, MUL1, MVB12A, MX2, MXI1,
MYB, MYC, MYCBP2, MYEF2, MYEOV, MYH9, MYL12A, MYL4, MYL5, MYL9, MYLK, MYNN, MYO18A, MYO19, MYO1B, MYO1D, MYO1G, MYOM2, MYSM1, MZF1, MZT2B, NAA15, NAA35, NAA38, NAA40,
NADK, NAE1, NAGK, NAIF1, NANP, NANS, NAPG, NASP, NAT10, NAT9, NAV1, NAV3, NAXE, NBEAL1, NBL1, NBN, NBR1, NCALD, NCAM1, NCAPD2, NCAPG, NCAPG2, NCBP1, NCBP2, NCBP2AS2,
NCDN, NCF2, NCLN, NCOA4, NCOA7, NCOR2, NDFIP1, NDRG1, NDRG2, NDRG4, NDST2, NDUFA10, NDUFA11, NDUFA13, NDUFA5, NDUFA7, NDUFA8, NDUFAF4, NDUFAF5, NDUFAF8, NDUFB3, NDUFB6, NDUFC1, NDUFS3, NDUFS7,
NDUFS8, NEB, NEDD8, NEDD8-MDP1, NEDD9, NEIL3, NEK10, NEK11, NEK3, NEK4, NEK6, NELFE, NEMF, NETO1, NEU1, NEU3, NEURL2, NEUROG3, NF1, NFAT5, NFATC1, NFATC3, NFE2L2, NFKB1, NFKB2,
NFKBIA, NFKBID, NFX1, NFYA, NFYC, NGDN, NHLRC2, NIBAN1, NIBAN2, NIBAN3, NINJ2, NIP7, NIPAL2, NIPSNAP3A, NKAP, NKAPD1, NKD1, NKG7, NKRF, NKTR, NLK, NLRC3, NLRC5, NLRP12, NLRP2,
NMD3, NME2, NME5, NME7, NMRAL1, NNMT, NOC3L, NOC4L, NOD2, NOL10, NOL11, NOL12, NOL4L, NOL9, NOP10, NOP14, NOP16, NOP53, NOP58, NOP9, NOSIP, NPC1, NPLOC4, NPM1, NPNT,
NPRL2, NPTN, NR1D2, NR4A3, NRBF2, NRG4, NRIP1, NRM, NRP2, NRXN2, NRXN3, NSD3, NSFL1C, NSMAF, NSMCE2, NSMCE3, NSUN3, NSUN6, NSUN7, NT5C2, NTN3, NTNG2, NTRK3, NUBP1, NUBP2,
NUCB2, NUCKS1, NUCLEOLIN, NUDT13, NUDT14, NUDT15, NUDT17, NUDT19, NUDT2, NUDT9, NUFIP1, NUMA1, NUMB, NUP107, NUP133, NUP153, NUP214, NUP43, NUP54, NUSAP1, NUTF2, NUTM1, NVL, NXPE1, NXPE4,
OARD1, OAT, OAZ3, OBI1, OCC1, ODAD1, OFD1, OGFRL1, OGG1, OGT, OMG, ONECUT2, OPA1, OPRL1, OPRPN, OPTN, OR10W1, OR2M5, OR4D5, OR4K13, OR7G2, ORAI3, ORC4, ORMDL3, OSBPL3,
OSBPL9, OSM, OST4, OSTM1, OTUD5, OTUD6B, OXNAD1, P2RX1, P2RX5, P2RX6, P2RY11, P2RY14, P2RY6, P2RY8, P4HB, PAAT, PABIR1, PACRGL, PACS2, PACSIN2, PAFAH1B3, PAFAH2, PAGE1, PAN2, PANK3,
PAPOLA, PAQR5, PARK7, PARP10, PARP2, PARVB, PATL2, PATZ1, PAWR, PAXBP1, PBRM1, PCBP1, PCCB, PCED1B, PCGF1, PCLAF, PCM1, PCMTD1, PCNP, PCNX4, PCYT1B, PDCD10, PDCD11, PDCL3, PDE10A,
PDE12, PDE4D, PDE6D, PDE7B, PDGFB, PDP1, PDP2, PDPK1, PDPR, PDRG1, PDS5A, PDXK, PDZD2, PEDS1, PEDS1-UBE2V1, PEF1, PER1, PER2, PET100, PEX12, PEX13, PEX16, PEX2, PEX3, PFKFB2,
PFKL, PFN4, PGAP1, PGD, PGK1, PGP, PHB1, PHC2, PHF12, PHF19, PHF20L1, PHF3, PHF5A, PHF7, PHLDB1, PHLDB3, PHRF1, PI16, PI4KA, PIBF1, PICALM, PIDD1, PIERCE1, PIERCE2, PIGB,
PIGBOS1, PIGC, PIGG, PIGN, PIGO, PIGP, PIGQ, PIGT, PIGV, PIGW, PIGY, PIH1D1, PIH1D2, PIK3C2A, PIK3CA, PIK3CG, PIK3R1, PIK3R2, PIKFYVE, PIM1, PIN1, PIP4P1, PIPOX, PISD, PITPNB,
PITPNC1, PITPNM1, PITPNM2, PJA1, PJA2, PKHD1L1, PKM, PKN1, PKN2, PLA1A, PLA2G4A, PLA2G5, PLA2G6, PLAU, PLAUR, PLCG1, PLCG2, PLCXD2, PLD1, PLEC, PLEK, PLEKHA2, PLEKHA7, PLEKHB2, PLEKHG2,
PLEKHG3, PLGRKT, PLK4, PLOD2, PLPPR1, PLS1, PLXDC1, PM20D2, PMEL, PMF1, PMM2, PNKD, PNMT, PNN, PNO1, PNPLA1, PNRC1, PNRC2, POFUT2, POGK, POGZ, POLA1, POLA2, POLD3, POLDIP3,
POLE, POLG, POLL, POLN, POLQ, POLR1C, POLR1E, POLR2E, POLR2K, POLR2M, POLR3A, POLR3F, POLRMT, POM121, POM121C, POM121L2, POP4, POP7, POU2F1, POU6F2, PPARG, PPARGC1A, PPCDC, PPEF1, PPFIA1,
PPFIA3, PPIL3, PPIL4, PPM1A, PPM1G, PPOX, PPP1CB, PPP1CC, PPP1R10, PPP1R11, PPP1R12A, PPP1R12B, PPP1R15A, PPP1R16A, PPP1R16B, PPP1R1B, PPP1R21, PPP1R37, PPP1R42, PPP1R9B, PPP2R1A, PPP2R2A, PPP2R5B, PPP3CA, PPP3R1,
PPP4R2, PPP4R3A, PPP4R3B, PPP5D1P, PPP6R1, PPRC1, PRCC, PRCD, PRDM11, PRDX1, PRDX6, PREB, PREPL, PREX1, PRG2, PRH1, PRIM2, PRKACA, PRKACB, PRKAG1, PRKAR1A, PRKCB, PRKCE, PRKCH, PRKD2,
PRKDC, PRKG1, PRMT5, PROKR1, PROSER3, PROX2, PRPF31, PRPF4, PRPF40A, PRPF40B, PRR11, PRR14, PRR4, PRR5, PRR5-ARHGAP8, PRR5L, PRRC2A, PRRG2, PRSS57, PRTG, PSAP, PSAT1, PSCA, PSD4, PSIP1,
PSKH2, PSMA3, PSMB3, PSMB6, PSMD13, PSMD14, PSMD2, PSMD5, PSMD8, PSMD9, PSME3, PSMG1, PSPC1, PSPH, PSTK, PTBP1, PTEN, PTGFRN, PTGS2, PTK2, PTK2B, PTMS, PTPN1, PTPN11, PTPN13,
PTPN14, PTPN2, PTPN4, PTPN6, PTPN7, PTPRC, PTPRD, PTPRG, PTRH2, PTS, PUF60, PUM3, PURA, PUS10, PWWP2A, PWWP3A, PXMP2, PXMP4, PXT1, PYCR3, QRICH1, QSER1, QTMAN, QTRT2, RAB11A,
RAB11FIP1, RAB1A, RAB1B, RAB27A, RAB33B, RAB34, RAB35, RAB3IP, RAB44, RAB4B, RAB5A, RAB5B, RAB5C, RABEP2, RABGAP1, RABGAP1L, RAC1, RAC2, RAD21, RAD23A, RAD51, RAD51C, RAD52, RAD9A, RAI14,
RALB, RALBP1, RALGAPA1, RALGAPB, RAMAC, RANBP1, RANBP10, RANBP17, RANBP2, RANBP6, RANGAP1, RAP1GAP2, RAPGEF6, RARA, RARB, RASAL3, RASGRP2, RASGRP3, RASGRP4, RASSF1, RASSF5, RBBP5, RBBP9, RBL2, RBM11,
RBM12B, RBM15, RBM17, RBM19, RBM22, RBM26, RBM33, RBM38, RBM39, RBM42, RBM47, RBM4B, RBM7, RBM8A, RBMS1, RBPJ, RBPMS, RBSN, RC3H2, RCAN1, RCBTB2, RCC1, RCC2, RD3, RECQL5,
REL, RELCH, REPS1, RERE, REST, RETN, REV3L, REXO2, REXO5, RFC1, RFC2, RFC3, RFC5, RFESD, RFFL, RFT1, RFX1, RFX2, RFX3, RFX8, RGL4, RGS1, RGS12, RGS14, RGS18,
RGS19, RGS20, RGS3, RGS6, RHBDF1, RHBDF2, RHCE, RHEX, RHOB, RHOF, RHOG, RHOH, RHOT1, RHOT2, RHOV, RHPN1, RIBC1, RIBC2, RIC8A, RIC8B, RICTOR, RIDA, RIF1, RIIAD1, RILPL2,
RIN1, RIN3, RIPK2, RIPOR1, RLF, RLN1, RMDN1, RMDN3, RMI1, RMI2, RNASE4, RNASEH1, RNF111, RNF125, RNF139, RNF149, RNF150, RNF151, RNF166, RNF167, RNF168, RNF220, RNF25, RNF44, RNF5,
RNPC3, RO60, ROBO4, ROGDI, RPA2, RPAP1, RPGRIP1L, RPIA, RPL10A, RPL11, RPL12, RPL13A, RPL17, RPL17-C18orf32, RPL18, RPL19, RPL22L1, RPL23, RPL23A, RPL24, RPL26, RPL27, RPL27A, RPL3, RPL31,
RPL35, RPL4, RPL6, RPL7A, RPL8, RPL9, RPN1, RPP30, RPP38, RPS11, RPS13, RPS14, RPS15, RPS15A, RPS16, RPS18, RPS19, RPS2, RPS20, RPS28, RPS29, RPS3, RPS3A, RPS5, RPS6,
RPS6KA1, RPS6KA4, RPS6KB2, RPS7, RPS9, RPUSD2, RRAGA, RRAGD, RRBP1, RRM1, RRP1, RRP12, RRP7A, RRS1, RSF1, RSL24D1, RSRC1, RSU1, RTF2, RTKN, RTL10, RUBCNL, RUMY1, RUMY2, RUNX1,
RUNX3, RXRA, RXRB, S100A11, S100A2, S100A9, S1PR4, SACK1A, SACK1E, SACK1F, SACM1L, SAMD11, SAMD3, SAMSN1, SAP18, SAP25, SAP30BP, SARM1, SART1, SASH3, SATB1, SAXO1, SBF2, SBNO1, SBNO2,
SC5D, SCAMP4, SCAMP5, SCAND1, SCAPER, SCFD2, SCGB2B2, SCHIP1, SCML4, SCN1A, SCN2A, SCN3B, SCNM1, SCP2, SCRIB, SCRN1, SCRT2, SCUBE1, SDC3, SDCBP, SDCBP2, SDE2, SDF2, SEC14L1, SEC16B,
SEC22C, SEC23A, SEC24A, SEC62, SEC63, SECTM1, SELENOH, SELENOK, SELENOO, SELPLG, SEMA3A, SEMA3C, SEMA3D, SENP7, SEPTIN11, SEPTIN7, SEPTIN9, SERP1, SERPINE1, SERPINI1, SESN1, SETD1A, SETD1B, SETD5, SETD7,
SETDB2, SEZ6, SF1, SF3A3, SF3B1, SF3B5, SFRP1, SFT2D1, SGK1, SGMS1, SGPP1, SGSM3, SGTA, SH2B1, SH2B3, SH2D3C, SH3BP1, SH3BP2, SH3GL1, SH3RF1, SH3TC1, SH3YL1, SHARPIN, SHISA3, SHISA5,
SHOC2, SHPRH, SHQ1, SIAH2, SIGLEC6, SIL1, SIPA1, SIPA1L1, SIPA1L3, SIRPB1, SIRPB2, SIRT3, SKA2, SKA3, SKIC2, SKIC8, SKIL, SLA, SLA2, SLAMF1, SLC10A5, SLC11A2, SLC12A1, SLC12A2, SLC13A3,
SLC14A1, SLC15A4, SLC16A1, SLC16A2, SLC16A3, SLC16A6, SLC16A7, SLC1A4, SLC23A2, SLC24A1, SLC24A4, SLC25A11, SLC25A15, SLC25A17, SLC25A19, SLC25A23, SLC25A25, SLC25A26, SLC25A3, SLC25A32, SLC25A4, SLC25A40, SLC25A42, SLC25A45, SLC25A46,
SLC26A11, SLC27A1, SLC27A3, SLC2A1, SLC2A5, SLC33A1, SLC33A2, SLC35B4, SLC35D1, SLC35E1, SLC35F5, SLC35H1, SLC38A10, SLC38A12, SLC38A6, SLC39A3, SLC39A7, SLC39A8, SLC39A9, SLC44A1, SLC48A1, SLC4A1AP, SLC4A8, SLC60A2, SLC67A1-AS,
SLC6A6, SLC7A11, SLC7A6, SLC9A1, SLC9A3, SLC9B2, SLCO4A1, SLCO4C1, SLFN11, SLFN13, SLIRP, SLMAP, SLU7, SLX4, SLX4IP, SMAD2, SMAD3, SMAD7, SMAP2, SMARCA2, SMARCA5, SMARCAD1, SMARCAL1, SMARCB1, SMARCC1,
SMARCC2, SMC1A, SMC1B, SMC4, SMDT1, SMG5, SMG7, SMG8, SMIM24, SMIM35, SMNDC1, SMPD4, SMS, SMURF2, SMYD3, SNAI1, SNAI2, SNAP29, SNAP47, SNN, SNRNP200, SNRNP35, SNRPC, SNRPE, SNRPF,
SNRPG, SNTA1, SNTG1, SNU13, SNX10, SNX12, SNX16, SNX19, SNX20, SNX27, SNX5, SNX8, SNX9, SOCS2, SOCS6, SOD2, SORBS2, SORL1, SOS1, SOX6, SOX9, SP1, SP140L, SP2, SP3,
SPACA9, SPAG1, SPAG16, SPAG7, SPAG8, SPAG9, SPATA13, SPATA33, SPATA4, SPATC1, SPC24, SPC25, SPDL1, SPDYC, SPECC1, SPG7, SPHK2, SPI1, SPIDR, SPINK4, SPINT2, SPIRE1, SPN, SPNS3, SPOCK2,
SPON2, SPP1, SPPL2A, SPRR3, SPRY1, SPRYD7, SPSB3, SPTAN1, SPTBN1, SPTBN5, SPTLC1, SPTLC2, SQLE, SRBD1, SRCAP, SREK1, SRFBP1, SRGAP2, SRGAP2C, SRGAP3, SRP19, SRP54, SRP9, SRPRA, SRRM5,
SRRT, SRSF1, SRSF10, SRSF11, SRSF7, SRSF8, SSBP2, SSH1, SSNA1, SSR1, SSU72, SSX2IP, ST13, ST20, ST3GAL1, ST3GAL2, ST3GAL4, ST3GAL5, ST3GAL6, ST6GAL1, ST7L, STAB1, STAG1, STAMBPL1, STAP1,
STAP2, STAR, STAT1, STAT2, STAT6, STATH, STAU2, STEAP3, STIM1, STIP1, STK10, STK11IP, STK17A, STK17B, STK33, STK36, STK38L, STK4, STK40, STOM, STOML2, STON2, STRIP1, STRN4, STUB1,
STX12, STX6, STXBP1, STXBP3, STXBP4, STXBP5, STYK1, STYXL1, SUGP1, SUGT1, SULT1A1, SULT1B1, SULT6B1, SUMO1, SUN2, SUPT20H, SUPT3H, SUPT5H, SUPT6H, SUPT7L, SVIP, SVOPL, SWAP70, SWI5, SYK,
SYNCRIP, SYNE1, SYNE2, SYNE3, SYNGR4, SYT17, SYT5, SYT7, SYVN1, SZRD1, TAB2, TAB3, TACC1, TACC3, TACO1, TADA1, TADA2B, TADA3, TAF11, TAF13, TAF5, TAFA1, TAFA2, TAGLN2, TAL1,
TAL2, TANC1, TANGO2, TAOK1, TAOK3, TARDBP, TARS2, TAS1R1, TAS2R14, TAS2R20, TASOR2, TATDN3, TAX1BP1, TBC1D10A, TBC1D10C, TBC1D19, TBC1D22A, TBC1D2B, TBC1D31, TBC1D4, TBC1D5, TBC1D7, TBCD, TBCE, TBKBP1,
TBL3, TBPL1, TBX15, TBXAS1, TCAIM, TCEA2, TCERG1, TCF19, TCF3, TCF4, TCF7L2, TCN1, TCP1, TDP2, TDRD12, TDRD9, TDRKH, TEC, TECR, TEKT5, TEPSIN, TET3, TEX10, TEX14, TEX261,
TEX9, TF, TFAP4, TFDP2, TFE3, TFEB, TFIP11, TFPI, TFPT, TFRC, TGFBR2, TGIF2, TGM5, TGOLN2, TGS1, THADA, THAP1, THAP10, THAP12, THAP2, THAP7, THEM4, THEM5, THNSL1, THOC1,
THOC5, THTPA, THUMPD3, TIFA, TIGAR, TIGD1, TIGD5, TIMM10, TIMM13, TIMM17A, TIPE1, TIPIN, TK2, TKFC, TLCD3B, TLCD5, TLE3, TLE5, TLK1, TLN2, TLNRD1, TLR1, TLR5, TLR6, TLR9,
TLX2, TM2D1, TM2D3, TM7SF3, TMBIM1, TMBIM4, TMBIM6, TMC6, TMC8, TMCO1, TMED5, TMEM11, TMEM116, TMEM123, TMEM143, TMEM156, TMEM160, TMEM179B, TMEM18, TMEM183A, TMEM185A, TMEM186, TMEM208, TMEM209, TMEM231,
TMEM232, TMEM237, TMEM242, TMEM245, TMEM248, TMEM273, TMEM38B, TMEM39B, TMEM41A, TMEM59, TMEM62, TMEM68, TMEM70, TMEM71, TMEM79, TMEM9, TMEM91, TMEM94, TMEM97, TMIGD3, TMPO, TMUB2, TNFAIP3, TNFRSF11B, TNFRSF14,
TNFRSF1A, TNFRSF25, TNFSF13, TNFSF13B, TNFSF14, TNFSF15, TNFSF4, TNFSF8, TNNI2, TNRC18, TNRC6B, TNS1, TNS3, TNS4, TOB2, TOGARAM1, TOM1L2, TOMM22, TOMM7, TONSL, TOP2A, TOP2B, TOR1A, TOR1AIP1, TOR2A,
TOR3A, TOR4A, TOX, TP53, TP53BP2, TP53I11, TPM4, TPP1, TPRA1, TPRG1, TPT1, TRA2B, TRAF2, TRAF3IP2, TRAF3IP3, TRAM2, TRAPPC2, TRAPPC2B, TRAPPC5, TRAV12-3, TRAV41, TRBV11-3, TRBV27, TRDMT1, TRGJP1,
TRIAP1, TRIB1, TRIM22, TRIM31, TRIM33, TRIM35, TRIM50, TRIM66, TRIM69, TRIP10, TRIP4, TRIT1, TRMT1, TRMT10C, TRMT2A, TRMT44, TRMT5, TROAP, TRPM2, TRUB2, TSEN2, TSG101, TSGA10, TSHZ2, TSKU,
TSLIG2, TSLIG3A, TSLIG3C, TSN, TSNARE1, TSNAXIP1, TSPAN32, TSPOAP1, TSPYL1, TSPYL4, TSPYL5, TSR3, TSSK6, TSTD2, TTC12, TTC14, TTC17, TTC23, TTC23L, TTC28, TTC3, TTC32, TTC38, TTC4, TTC6,
TTC7B, TTF2, TTYH3, TUBA1B, TUBB4B, TUBE1, TUBGCP2, TUBGCP3, TUBGCP5, TUFM, TVP23B, TXNIP, TXNL4B, TXNRD1, TZMP1, U2AF2, UACA, UBA5, UBA52, UBA7, UBALD1, UBALD2, UBAP2L, UBE2C, UBE2D2,
UBE2D3, UBE2E1, UBE2F, UBE2I, UBE2Q1, UBE2Z, UBE3C, UBFD1, UBL3, UBN1, UBR1, UBR2, UBR3, UBTF, UBXN2A, UBXN2B, UBXN4, UCHL5, UFSP2, UHRF2, UIMC1, ULBP2, ULK4, UMODL1, UNC119B,
UNC13D, UNC45A, UNC50, UNG, UNKL, UPF1, UPF3A, UPF3B, UQCC3, UQCC4, UQCRC1, UROD, USF1, USF2, USP10, USP20, USP32, USP36, USP4, USP42, USP45, USP47, USP5, USP50, USP53,
USP54, USP6NL, USP8, USP9X, USPL1, UTP23, UTP3, UTP6, VAC14, VAMP3, VANGL1, VAPA, VARS2, VASP, VAT1, VCL, VCPIP1, VDAC3, VEGFA, VILL, VIPAS39, VIRMA, VMAC, VMP1, VNN1,
VPS13C, VPS13D, VPS28, VPS33A, VPS35L, VPS36, VPS37B, VPS37C, VPS4B, VPS50, VSTM1, VTA1, VWA1, VWA5A, VWA5B2, VWDE, WAPL, WASHC2A, WASHC3, WASHC4, WASHC5, WBP1, WBP2, WDFY1, WDFY4,
WDPCP, WDR1, WDR11, WDR13, WDR24, WDR27, WDR43, WDR44, WDR46, WDR53, WDR54, WDR59, WDR6, WDR73, WDR74, WDR75, WDR77, WDR83, WDR83OS, WDR87, WDTC1, WFDC1, WHAMM, WHR1, WIPF1,
WIPF2, WNK1, WNK3, WNT10B, WNT2B, WNT5B, WRAP53, WRNIP1, WSB1, WSB2, WTAP, WWP2, XAB2, XPC, XPNPEP1, XPNPEP3, XPO1, XPO6, XRCC5, XRN1, XXYLT1, XYLT1, YAF2, YARS1, YBEY,
YEATS2, YES1, YIF1B, YIPF3, YJU2, YKT6, YME1L1, YOD1, YTHDF2, YWHAZ, YY1, ZAR1L, ZBBX, ZBED11, ZBED4, ZBTB10, ZBTB16, ZBTB17, ZBTB20, ZBTB32, ZBTB35, ZBTB38, ZBTB4, ZBTB45, ZBTB47,
ZBTB5, ZBTB7A, ZBTB7C, ZBTB9, ZC3H12A, ZC3H12D, ZC3H13, ZC3H18, ZC3H3, ZC3H4, ZC3H6, ZC3HAV1, ZCCHC14, ZCCHC24, ZCCHC4, ZCCHC7, ZCCHC8, ZDHHC17, ZDHHC2, ZDHHC4, ZDHHC5, ZEB1, ZEB2, ZFAND5, ZFAND6,
ZFAT, ZFC3H1, ZFHX3, ZFP82, ZFP91, ZFP91-CNTF, ZFTRAF1, ZFYVE1, ZFYVE28, ZG16B, ZGRF1, ZKSCAN2, ZKSCAN4, ZMAT2, ZMYM3, ZMYM5, ZNF101, ZNF107, ZNF117, ZNF124, ZNF136, ZNF140, ZNF142, ZNF148, ZNF155,
ZNF19, ZNF195, ZNF2, ZNF213, ZNF217, ZNF219, ZNF22, ZNF224, ZNF230, ZNF234, ZNF250, ZNF253, ZNF260, ZNF268, ZNF276, ZNF286B, ZNF302, ZNF304, ZNF317, ZNF324, ZNF337, ZNF34, ZNF345, ZNF346, ZNF365,
ZNF384, ZNF397, ZNF404, ZNF408, ZNF414, ZNF420, ZNF438, ZNF445, ZNF446, ZNF451, ZNF462, ZNF48, ZNF497, ZNF500, ZNF511, ZNF511-PRAP1, ZNF512B, ZNF514, ZNF516, ZNF525, ZNF526, ZNF527, ZNF529, ZNF541, ZNF552,
ZNF555, ZNF566, ZNF568, ZNF569, ZNF570, ZNF575, ZNF576, ZNF580, ZNF581, ZNF582, ZNF584, ZNF585B, ZNF589, ZNF613, ZNF614, ZNF623, ZNF646, ZNF654, ZNF668, ZNF683, ZNF688, ZNF689, ZNF691, ZNF696, ZNF697,
ZNF700, ZNF704, ZNF707, ZNF721, ZNF749, ZNF76, ZNF77, ZNF770, ZNF790, ZNF792, ZNF793, ZNF800, ZNF808, ZNF814, ZNF821, ZNF827, ZNF829, ZNF839, ZNF84, ZNF850, ZNF93, ZNFX1, ZNG1C, ZNG1E, ZNHIT3,
ZNRD2, ZNRF1, ZRANB2, ZSCAN22, ZSCAN30, ZSCAN5B, ZSWIM1, ZSWIM3, ZSWIM4, ZSWIM6, ZW10, ZWILCH, ZYG11A, ZZZ3
